Gene list: TG(22:0/20:5(5Z,8Z,11Z,14Z,17Z)/20:3(5Z,8Z,11Z))
Species: Homo sapiens
Database: Harmonizome dataset HMDB Metabolites of Enzymes
Link: http://www.hmdb.ca/metabolites/HMDB46913
Set type: metabolite
Association: protein-metabolite associations by manual literature curation
Measurement: association by literature curation

Genes (34):
- APOA1 (apolipoprotein A1)
- APOA4 (apolipoprotein A4)
- APOA5 (apolipoprotein A5)
- APOB (apolipoprotein B)
- APOC3 (apolipoprotein C3)
- APOE (apolipoprotein E)
- CD36 (CD36 molecule (CD36 blood group))
- CEL (carboxyl ester lipase)
- CES1 (carboxylesterase 1)
- CETP (cholesteryl ester transfer protein)
- CPT1A (carnitine palmitoyltransferase 1A)
- CPT1B (carnitine palmitoyltransferase 1B)
- CPT2 (carnitine palmitoyltransferase 2)
- DGAT1 (diacylglycerol O-acyltransferase 1)
- DGAT2 (diacylglycerol O-acyltransferase 2)
- LIPA (lipase A, lysosomal acid type)
- LIPC (lipase C, hepatic type)
- LIPE (lipase E, hormone sensitive type)
- LIPF (lipase F, gastric type)
- LIPG (lipase G, endothelial type)
- LPL (lipoprotein lipase)
- MGLL (monoglyceride lipase)
- MOGAT1 (monoacylglycerol O-acyltransferase 1)
- MOGAT2 (monoacylglycerol O-acyltransferase 2)
- MOGAT3 (monoacylglycerol O-acyltransferase 3)
- MTTP (microsomal triglyceride transfer protein)
- P4HB (prolyl 4-hydroxylase subunit beta)
- PLB1 (phospholipase B1)
- PNLIP (pancreatic lipase)
- PNLIPRP1 (pancreatic lipase related protein 1)
- PNLIPRP2 (pancreatic lipase related protein 2 (gene/pseudogene))
- PNPLA3 (patatin like domain 3, 1-acylglycerol-3-phosphate O-acyltransferase)
- PNPLA4 (patatin like domain 4, phospholipase and triacylglycerol lipase)
- SLC27A1 (solute carrier family 27 member 1)
